FPGT
Homo sapiens, Harmonizome dataset Pathway Commons Protein-Protein Interactions

fucose-1-phosphate guanylyltransferase. L-fucose is a key sugar in glycoproteins and other complex carbohydrates since it may be involved in many of the functional roles of these macromolecules, such as in cell-cell recognition. The fucosyl donor for these fucosylated oligosaccharides is GDP-beta-L-fucose. There are two alternate pathways for the biosynthesis of GDP-fucose; the major pathway converts GDP-alpha-D-mannose to GDP-beta-L-fucose. The protein encoded by this gene participates in an alternate pathway that is present in certain mammalian tissues, such as liver and kidney, and appears to function as a salvage pathway to reutilize L-fucose arising from the turnover of glycoproteins and glycolipids. This pathway involves the phosphorylation of L-fucose to form beta-L-fucose-1-phosphate, and then condensation of the beta-L-fucose-1-phosphate with GTP by fucose-1-phosphate guanylyltransferase to form GDP-beta-L-fucose. Alternative splicing results in multiple transcript variants. Read-through transcription also exists between this gene and the neighboring downstream TNNI3 interacting kinase (TNNI3K) gene. [provided by RefSeq, Dec 2010] (NCBI Entrez Gene Database, 8790)

Link: http://www.ncbi.nlm.nih.gov/gene/8790
Set type: interacting protein
Association: protein-protein associations from low-throughput or high-throughput protein-protein interaction data
Measurement: association by data aggregation

Genes (3):
- NRF1 (nuclear respiratory factor 1)
- MAX (MYC associated transcriptional regulator X)
- NLN (neurolysin)
